Phenotype: cell cycle progression: arrested
Species: Saccharomyces cerevisiae S288C
Database: Saccharomyces Genome Database phenotype annotations
Description: Progression of cells through the mitotic cell cycle.
Child terms with annotated genes: cell cycle progression: arrested (phleomycin D1) (1); cell cycle progression: arrested (methyl methanesulfonate) (1)

Genes whose perturbation gives this phenotype (66):
- MCM4 (MCM DNA helicase complex subunit MCM4): conditional, classical genetics, reduced temperature (17°C), class II mutant; arrests at medial nuclear division, with a single large bud and nucleus in the bud  PMID:6749598
- SFI1 (Sfi1p): conditional, classical genetics, elevated temperature (36°C) | alpha-factor block release, first cycle arrest with a single, large spindle pole body, and single microtubule asters PMID:14504268; conditional, classical genetics, elevated temperature (36°C) | alpha-factor block release, second cycle arrest with a single, large spindle pole body, and single microtubule asters PMID:14504268
- CDC1 (putative lipid phosphatase CDC1): conditional, classical genetics, elevated temperature (36°C) PMID:17248617
- SPC98 (Spc98p): conditional, classical genetics, elevated temperature (37°C), 85% of cells arrest with a large bud, and replicated DNA PMID:8670895
- CDC25 (Ras family guanine nucleotide exchange factor CDC25): conditional, classical genetics, elevated temperature (36°C) PMID:17248617
- CDC60 (leucine--tRNA ligase CDC60): conditional, classical genetics, elevated temperature (36°C) PMID:2407608
- CDC40 (Cdc40p): null, classical genetics, asynchronous | elevated temperature (36°C), asynchronous cells treated with hydroxyurea after arrest and temperature shiftdown or treated with p PMID:7753021
- SAS10 (rRNA-processing protein SAS10): repressible, classical genetics, arrest as large budded cells PMID:9611201
- CDC4 (SCF ubiquitin ligase complex subunit CDC4): conditional, classical genetics, elevated temperature (36°C) PMID:17248617
- DNA2 (bifunctional ATP-dependent DNA helicase/ssDNA endodeoxyribonuclease DNA2): conditional, classical genetics, elevated temperature (37°C) | alpha factor block release, increased proportion of cells with 2N DNA content indicative of a late S phase or G2/M phase arrest PMID:32638513
- CDC5 (polo kinase CDC5): conditional, classical genetics, elevated temperature (36°C) PMID:17248617
- CDC28 (cyclin-dependent serine/threonine-protein kinase CDC28): conditional, classical genetics, elevated temperature (36°C) PMID:17248617
- NUF2 (kinetochore-associated Ndc80 complex subunit NUF2): conditional, classical genetics, elevated temperature (36°C), 70-90% of all cells display a uniform first cycle arrest with large buds and partially divided nucle PMID:8188751
- CDC7 (serine/threonine protein kinase CDC7): conditional, classical genetics, elevated temperature (36°C) PMID:17248617
- CDC21 (thymidylate synthase): conditional, classical genetics, elevated temperature (36°C) PMID:17248617
- ORC3 (origin recognition complex subunit 3): conditional, classical genetics, elevated temperature (37°C), arrest as predominantly large-budded (dumbbell shaped) cells with a single nucleus PMID:8657159; conditional, classical genetics, elevated temperature (37°C), increase in the proportion of cells with a 2C DNA content, indicative of a late S of G2/M phase bloc PMID:18211918
- POL1 (DNA-directed DNA polymerase alpha catalytic subunit POL1): conditional, classical genetics, elevated temperature (36°C) PMID:17248617
- CDC9 (DNA ligase (ATP) CDC9): conditional, classical genetics, elevated temperature (36°C) PMID:17248617
- CDC48 (AAA family ATPase CDC48): conditional, classical genetics, reduced temperature (17°C), class II mutant; arrests at medial nuclear division, with a single large bud and nucleus in the bud  PMID:6749598
- CDC26 (anaphase promoting complex subunit CDC26): conditional, classical genetics, elevated temperature (36°C) PMID:17248617
- TUB2 (beta-tubulin): conditional, classical genetics, reduced temperature (11°C), arrest as 90% large-budded cells PMID:2998923; conditional, homozygous diploid, reduced temperature (14°C), 98% of cells display a large budded arrest with unsegregated DNA at the mother-bud neck, indicative  PMID:7806575
- SMC6 (DNA repair protein SMC6): conditional, classical genetics, elevated temperature (37°C) | alpha-factor block release, arrest in late S and G2/M phases, with dumbbell-shaped morphology PMID:15010319
- ASK1 (Ask1p): conditional, classical genetics, elevated temperature (37°C) | α-factor block release, arrest as large-budded cells with a 2N DNA content, undivided nuclei and short spindles using α-fact PMID:11799062; conditional, classical genetics, elevated temperature (35°C) | α-factor block release, temporarily arrest with a 2N DNA content for ∼120 min after α-factor synchronized cells are shifted  PMID:11799062
- CDC16 (anaphase promoting complex subunit CDC16): conditional, classical genetics, elevated temperature (36°C) PMID:17248617
- POL31 (DNA-directed DNA polymerase delta subunit POL31): conditional, classical genetics, elevated temperature (37°C), arrest as large-budded cells with single nucleus at bud neck and short spindle PMID:7567461
- STN1 (Stn1p): reduction of function, classical genetics, elevated temperature (37°C), cell cycle arrest during late S phase or during G1 phase based on reciprocal shift experiments using PMID:9042864
- ORC5 (origin recognition complex subunit 5): conditional, classical genetics, elevated temperature (37°C), arrest with large budded cells and 2C DNA content after about three divisions PMID:7579692; conditional, classical genetics, elevated temperature (37°C), increase in the proportion of cells with a 2C DNA content, indicative of a late S of G2/M phase bloc PMID:18211918
- ATG32 (mitophagy protein ATG32): null, classical genetics, ethanol (10%), G1/G0 cell cycle arrest in both null mutant and wt cells stressed with ethanol treatment, but the ar PMID:33046676
- CDC20 (ubiquitin-protein transferase activating protein CDC20): conditional, classical genetics, elevated temperature (36°C) PMID:17248617
- GPA1 (guanine nucleotide-binding protein subunit alpha): activation, classical genetics PMID:24850831
- TAF5 (chromatin modification protein): repressible, classical genetics, large budded arrest (74% at 12 hours) PMID:8824595
- CDC27 (anaphase promoting complex subunit CDC27): conditional, classical genetics, elevated temperature (36°C) PMID:17248617
- ATG11 (autophagy protein ATG11): null, classical genetics, ethanol (10%), G1/G0 cell cycle arrest in both null mutant and wt cells stressed with ethanol treatment, but the ar PMID:33046676
- CDC37 (Hsp90 co-chaperone CDC37): conditional, classical genetics, elevated temperature (37°C), cells arrest in G1 as abnormally shaped unbudded, in G2/M phase as small budded uninucleate cells wi PMID:8885235
- NMT1 (glycylpeptide N-tetradecanoyltransferase NMT1): conditional, homozygous diploid, elevated temperature (38°C), arrest in the first cell cycle, regardless of the information at the mating locus; however, MATa/α c PMID:1936988
- RFC1 (replication factor C subunit 1): conditional, classical genetics, reduced temperature (17°C), class II mutant; arrests at medial nuclear division, with a single large bud and nucleus in the bud  PMID:6749598
- CDC19 (pyruvate kinase CDC19): conditional, classical genetics, elevated temperature (36°C) PMID:17248617
- CDC11 (septin CDC11): conditional, classical genetics, reduced temperature (17°C), class III mutant; multibudded arrest, a characteristic cytokinesis terminal phenotype PMID:6749598; conditional, classical genetics, elevated temperature (36°C) PMID:17248617
- POL3 (DNA-directed DNA polymerase delta POL3): conditional, classical genetics, elevated temperature (36°C) PMID:17248617
- CDC13 (telomere-binding protein CDC13): conditional, classical genetics, elevated temperature (36°C) PMID:17248617
- BIK1 (Bik1p): overexpression, homozygous diploid, >70% arrest as large-budded cells with a single nucleus located in or near the neck within 4 hrs; lo PMID:2277073
- COF1 (cofilin): repressible, classical genetics, increased proportion of large cells with a small bud, with two nuclei that often remain in the mothe PMID:10231390
- STH1 (RSC chromatin remodeling complex ATPase subunit STH1): repressible, classical genetics, most cells arrest as dumbbell shaped cells with a single nucleus PMID:1396591
- CDC12 (septin CDC12): conditional, classical genetics, elevated temperature (36°C) PMID:17248617
- CDC10 (septin CDC10): conditional, classical genetics, elevated temperature (36°C) PMID:17248617
- CDC31 (centrin): conditional, classical genetics, elevated temperature (36°C) PMID:17248617
- MIF2 (Mif2p): conditional, classical genetics, elevated temperature (37°C), arrest predominantly as large budded cells (75%) with replicated DNA; similar arrest observed with m PMID:8408221; null, classical genetics, germinating null mutants arrest prior to anaphase with 2C DNA content, undivided nuclei, and mitotic PMID:11290706
- CDC42 (Rho family GTPase CDC42): conditional, classical genetics, elevated temperature (37°C), arrest with typical cdc42 loss-of-function phenotype of large, round unbudded cells PMID:9178507
- ORC2 (origin recognition complex subunit 2): conditional, classical genetics, elevated temperature (37°C), large-budded arrest (90%) with a single nucleus in the mother cells at or near the neck PMID:8266071
- SPC97 (gamma-tubulin-complex subunit SPC97): conditional, classical genetics, elevated temperature (37°C) | alpha-factor block release, 95% of cells display a first cycle arrest with a large bud and replicated DNA PMID:9130700; overexpression, classical genetics, arrest with a large bud, and an undivided nucleus stuck in the bud neck PMID:9130700
- MYO2 (myosin 2): conditional, classical genetics, elevated temperature (36°C) PMID:2407608
- CDC24 (Rho family guanine nucleotide exchange factor CDC24): conditional, classical genetics, elevated temperature (36°C) PMID:2407608; conditional, classical genetics, elevated temperature (36°C) PMID:17248617
- CDC14 (phosphoprotein phosphatase CDC14): conditional, classical genetics, elevated temperature (36°C) PMID:2407608; conditional, classical genetics, elevated temperature (36°C) PMID:17248617
- CDC45 (DNA replication initiation factor CDC45): conditional, classical genetics, reduced temperature (17°C), class II mutant; arrests at medial nuclear division, with a single large bud and nucleus in the bud  PMID:6749598; conditional, classical genetics, elevated temperature (37°C), asynchronous cells arrest with a G1 phase DNA content after shifting to the non-permissive temperatu PMID:30913274
- CDC8 (bifunctional thymidylate/uridylate kinase): conditional, classical genetics, elevated temperature (36°C) PMID:17248617
- CDC15 (serine/threonine protein kinase CDC15): conditional, classical genetics, elevated temperature (36°C) PMID:17248617
- CDC50 (aminophospholipid translocase regulatory protein CDC50): conditional, classical genetics, reduced temperature (17°C), class I mutant; arrests with a small bud and undivided nucleus PMID:6749598
- CDC6 (AAA family ATPase CDC6): conditional, classical genetics, elevated temperature (36°C) PMID:17248617
- ARC35 (Arc35p): conditional, classical genetics, elevated temperature (37°C), 82% of cells display a large budded arrest with elongated cells; execution point is in late G1 phase PMID:10639338
- MCM5 (MCM DNA helicase complex subunit MCM5): conditional, classical genetics, elevated temperature (37°C), class II mutant; arrests at medial nuclear division, with a single large bud and nucleus in the bud  PMID:6749598
- RAD6 (E2 ubiquitin-conjugating protein RAD6): null, classical genetics, nonpermissive temperature (39°C), marked increase in budded cells expected of cdc defect occurring after bud formation PMID:1748683
- PGI1 (glucose-6-phosphate isomerase): conditional, classical genetics, elevated temperature (36°C) PMID:17248617
- PKC1 (protein kinase C): conditional, classical genetics, elevated temperature (36°C), first cycle growth arrest with 70-75% of cells containing small buds with a single nuclei and 25-30% PMID:1740473; repressible, classical genetics, arrests growth after 2-3 rounds of cell division with 92% of cells containing small buds and single  PMID:1740473; repressible, classical genetics, cells arrest with single, small buds and a single nucleus containing replicated DNA PMID:2196995
- CDC23 (anaphase promoting complex subunit CDC23): conditional, classical genetics, elevated temperature (36°C) PMID:17248617
- PIS1 (CDP-diacylglycerol--inositol 3-phosphatidyltransferase): null, classical genetics, arrest as large budded cells PMID:3031032
- CDC3 (septin CDC3): conditional, classical genetics, elevated temperature (36°C) PMID:17248617

Further genes annotated to more specific terms (1):
FMP45
